Disease: Kindler syndrome
Species: Xenopus laevis
Database: Alliance of Genome Resources disease annotations
Description: A skin disease characterized by congenital blistering, skin atrophy, photosensitivity, skin fragility, and scaling.
Identifier: DOID:0060472
Synonyms: Bullous acrokeratotic poikiloderma of kindler and weary; Congenital bullous poikiloderma; FERMT1-RELATED CONDITION; FERMT1-RELATED DISORDERS; hereditary acrokeratotic poikiloderma of Kindler-Weary; Kindler's syndrome
Parent terms: is a epidermolysis bullosa; is a photosensitivity disease; is a periodontal disease; is a Blister
Evidence codes: IEA electronic annotation

Associated genes (2):
- fermt1.L (FERM domain containing kindlin 1 L homeolog): implicated via orthology, IEA based on FERMT1 (Hsa)
- fermt1.S (FERM domain containing kindlin 1 S homeolog): implicated via orthology, IEA based on FERMT1 (Hsa)
